Organism: Homo sapiens
Source: Harmonizome
Gene-disease associations curated from genetic association studies

## obesity; depression; cerebrovascular disease
disease cluster belonging to disease group metabolic (Genetic Association Database)
Genes: APOA4

## convalescence; coronary stenosis; mucocutaneous lymph node syndrome; myocardial ischemia
disease cluster belonging to disease group unknown (Genetic Association Database)
Genes: ACE, AGTR1

## crohn disease; crohn's disease; cutaneous fistula; rectal fistula
disease cluster belonging to disease group immune (Genetic Association Database)
Genes: TNF

## fibrosis; tuberculosis, pulmonary
disease cluster belonging to disease group unknown (Genetic Association Database)
Genes: MMP1, MMP12, MMP9

## alzheimer's disease; lewy body disease
disease cluster belonging to disease group neurological (Genetic Association Database)
Genes: NOS3

## cystic fibrosis; pancreatitis; recurrence
disease cluster belonging to disease group other (Genetic Association Database)
Genes: CFTR

## cyp3a4 activity
is a quantification of cytochrome P450 3A4 activity. CP4503A4 is a heme-thiolate monooxygenases induced in response to drugs, pesticides and carcinogens (Uniprot definition). (Experimental Factor Ontology, EFO_0004910)
Genes: CYP3A4, NAT2

## increased ige
disease cluster belonging to disease group immune (Genetic Association Database)
Genes: IL4

## arthritis; lupus erythematosus; still's disease
disease cluster belonging to disease group immune (Genetic Association Database)
Genes: CCL2

## anemia, iron-deficiency; hemochromatosis; iron deficiency anaemia; iron overload
disease cluster belonging to disease group hematological (Genetic Association Database)
Genes: HFE

## apoplexy; brain ischemia; cardiovascular diseases; myocardial infarction; stroke
disease cluster belonging to disease group cardiovascular (Genetic Association Database)
Genes: ESR2

## colon adenomas/carcinomas
disease cluster belonging to disease group cancer (Genetic Association Database)
Genes: APC

## carcinoma; endometrial neoplasms; hypertension
disease cluster belonging to disease group cancer (Genetic Association Database)
Genes: ACE

## birth weight; diabetes mellitus type ii; diabetes mellitus, type 2
disease cluster belonging to disease group unknown (Genetic Association Database)
Genes: ADCY5, INS, PPARG

## breast cancer; cytogenetic studies; prostate cancer; longevity
disease cluster belonging to disease group cancer (Genetic Association Database)
Genes: SOD2

## mental disorder
disease cluster belonging to disease group developmental (Genetic Association Database)
Genes: FMR1, MECP2, TH

## carcinoma, papillary; carcinoma, papillary, follicular; papillary and follicular adenocarcinoma; thyroid neoplasm; thyroid neoplasms
disease cluster belonging to disease group cancer (Genetic Association Database)
Genes: BRAF

## celiac disease; common variable immunodeficiency; iga deficiency
disease cluster belonging to disease group immune (Genetic Association Database)
Genes: CTLA4, ICOS

## human renal transplantation
disease cluster belonging to disease group renal (Genetic Association Database)
Genes: CCR2, CCR5, CX3CR1

## alcoholism; tobacco use disorder
disease cluster belonging to disease group chemdependency (Genetic Association Database)
Genes: CHRNA3, CHRNA5, CHRNA6, CHRNB3, CHRNB4, GNB3

## apoplexy; myocardial infarction; myocardial ischemia; stroke
disease cluster belonging to disease group cardiovascular (Genetic Association Database)
Genes: APOE

## diabetes mellitus; werner syndrome
disease cluster belonging to disease group unknown (Genetic Association Database)
Genes: MT-TL1

## disorder of muscle, unspec; lipid metabolism, inborn errors; muscular diseases
disease cluster belonging to disease group unknown (Genetic Association Database)
Genes: ACADM

## rapidly progressive familial amyotrophic lateral sclerosis
disease cluster belonging to disease group other (Genetic Association Database)
Genes: SOD1

## coronary artery disease; diabetes complications
disease cluster belonging to disease group cardiovascular (Genetic Association Database)
Genes: CYP2C19

## chorioamnionitis; inflammation; premature birth
disease cluster belonging to disease group unknown (Genetic Association Database)
Genes: TLR4

## coronary restenosis; translocation, genetic
disease cluster belonging to disease group cardiovascular (Genetic Association Database)
Genes: ACE

## angina, unstable; coronary thrombosis; inflammation; myocardial infarction; recurrence; syndrome; unstable angina
disease cluster belonging to disease group cardiovascular (Genetic Association Database)
Genes: IL1RN, IL6

## death; sudden infant death
disease cluster belonging to disease group unknown (Genetic Association Database)
Genes: IL1A, IL1B, IL1RN

## cadaver; cardiovascular diseases; death, sudden, cardiac;
disease cluster belonging to disease group unknown (Genetic Association Database)
Genes: ACE, ADRA2B, ADRB1, ITGB3


Collection: GAD Gene-Disease Associations
